establishment of endothelial barrier
Sus scrofa, Gene Ontology annotations

The establishment of a barrier between endothelial cell layers, such as those in the brain, lung or intestine, to exert specific and selective control over the passage of water and solutes, thus allowing formation and maintenance of compartments that differ in fluid and solute composition.

Identifier: GO:0061028
Parent terms: is a endothelial cell development
Child terms with annotated genes: establishment of endothelial intestinal barrier (5)
Aspect: biological process
Evidence codes: IBA biological aspect of ancestor; IEA electronic annotation; ISS sequence or structural similarity

Genes annotated directly (2):
- PDE2A (phosphodiesterase 2A): involved in, ISS
- PPP1R16B (protein phosphatase 1 regulatory subunit 16B): involved in, IBA; IEA

Genes annotated directly: involved in, IEA (13):
CUL3 DSP EZR F2RL1 HPSE ICAM1 KCTD10 PECAM1 RAP1A RAPGEF2 RAPGEF3 ROBO4 SOX18

Further genes annotated to more specific terms (4):
F11R, RAP2C, TJP1, TJP3
